Gene list: Micronodular Cirrhosis
Species: Homo sapiens
Database: Harmonizome dataset DisGeNET Gene-Disease Associations
Description: A type of cirrhosis characterized by the presence of small regenerative nodules. (Human Phenotype Ontology, HP_0001413)
Link: https://www.disgenet.org/browser/0/1/0/C0267812
Set type: disease
Association: gene-disease associations curated from genetic association studies
Measurement: genetic association by data aggregation from genome-wide association and other genetic association studies

Genes (18):
ABHD5, APC, AXIN1, CASP8, CTNNB1, DGUOK, IGF2R, KRT18, KRT8, MET, NGLY1, PDGFRL, PIK3CA, POLG, SLC30A10, TALDO1, TP53, TREX1
